Organism: Rattus norvegicus
Source: Gene Ontology annotations
Aspect: biological process
Evidence codes: IEA electronic annotation; ISO sequence orthology; ISS sequence or structural similarity

Genes annotated directly (5):
- Dhrs4 (dehydrogenase/reductase 4): involved in, ISS; ISO
- Cyp21a1 (cytochrome P450, family 21, subfamily a, polypeptide 1): involved in, IEA
- Fabp1 (fatty acid binding protein 1): acts upstream of or within, ISO
- Nmt1 (N-myristoyltransferase 1): involved in, IEA; ISO
- Cyp2b3 (cytochrome P450, family 2, subfamily b, polypeptide 3): involved in, ISO

Further genes annotated to more specific terms (86):
Cbr1l3, Cbr1l1, Cyp19a1, Cyp17a1, AABR07039936.1, Ubiad1, Scp2, Coq2, Hagh, Hsd3b5, Cyp11b2l1, Stard3, Park7, Cbr1, Oxct1, Akr7a2, Akr1c13, Srd5a1, Prss53, Hsd17b1, Cyp11b1, Akr1c2, Dapl1, Coq8a, Cyp11a1,
Coq6, Nqo2, Nqo1, Cbr1l2, Cacna1h, Gatd1, Stat5b, Coq7, Coq8b, Ggcx, Akr1c19, Coq9, Rdh8, Ndufa9, Aifm2, Akr1c3, Cyp11b2, Hsd17b10, Sirt6, Hsd3b1, Inhba, Coq3, Cbr4, Vkorc1l1, Hsd11b2,
Tpi1, Cbr3, Cyp4f40, Rtn4ip1, Pnkd, Fdxr, Fdx2, Vkorc1, Ednrb, Srd5a2, Adh4, Hsd17b6, Glo1, Cyp11b3, Cyp46a1, ENSRNOG00000069013, Akr1b15, Akr1a1, Pdss1, Bdh1, Pdss2, Akr1c14, Haghl, Hmgcr, Scnn1b,
Akr1b10, Coq5, Coq4, Hsd17b3, Akr1b1, Akr1c1, Dhrs9, Aldoa, Afp, Akr1c12, Akr1c12l1

GO term: ketone metabolic process
The chemical reactions and pathways involving any of a class of organic compounds that contain the carbonyl group, CO, and in which the carbonyl group is bonded only to carbon atoms, as carried out by individual cells. The general formula for a ketone is RCOR, where R and R are alkyl or aryl groups.
Identifier: GO:0042180
Synonyms: ketone metabolism
Parent terms: is a metabolic process
Child terms with annotated genes: menaquinone metabolic process (2); methylglyoxal metabolic process (9); aldosterone metabolic process (7); cortisol metabolic process (8); ketone biosynthetic process (38); ketone catabolic process (17); vitamin K metabolic process (14); progesterone metabolic process (19); daunorubicin metabolic process (14); doxorubicin metabolic process (14); brexanolone metabolic process (2); quinone metabolic process (21)
